positive regulation of cellular respiration
Bos taurus, Gene Ontology annotations

Any process that activates or increases the frequency, rate or extent of cellular respiration.

Identifier: GO:1901857
Synonyms: activation of oxidative metabolic process; activation of oxidative metabolism; positive regulation of oxidative metabolic process; positive regulation of oxidative metabolism; up regulation of cellular respiration; up regulation of oxidative metabolic process
Parent terms: is a positive regulation of metabolic process; is a regulation of cellular respiration
Regulates: positively regulates cellular respiration
Child terms with annotated genes: positive regulation of mitochondrial electron transport, NADH to ubiquinone (1); positive regulation of oxidative phosphorylation (2)
Aspect: biological process
Evidence codes: IEA electronic annotation; ISS sequence or structural similarity

Genes annotated directly (4):
- PRELID1 (PRELI domain containing 1): involved in, IEA; ISS
- IL10RB (interleukin 10 receptor subunit beta): involved in, IEA
- IFNLR1 (interferon lambda receptor 1): involved in, IEA
- IFNAR1 (interferon alpha and beta receptor subunit 1): involved in, IEA

Further genes annotated to more specific terms (3):
VCP SIRT3 PARK7
